# familial medullary thyroid carcinoma

Organism: Xenopus tropicalis
Source: Alliance of Genome Resources disease annotations
Evidence codes: IEA electronic annotation

A thyroid gland medullary carcinoma that has material basis in a mutation in the RET gene on chromosome 10. Familial MTC can also be caused by mutations in the NTRK1 gene located on 1q21-q22.

Associated genes (2):
- prlr (prolactin receptor): implicated via orthology, IEA based on Prlr (Mmu)
- ret (ret proto-oncogene): implicated via orthology, IEA based on RET (Hsa), Ret (Dme), Ret (Mmu)

Identifier: DOID:0050547
Synonyms: familial medullary thyroid cancer; FMTC; MEN2A and FMTC; MTC; MTC1
Parent terms: is a multiple endocrine neoplasia type 2A; is a autosomal dominant disease; is a medullary thyroid carcinoma
